Organism: Homo sapiens
Source: Harmonizome dataset GeneRIF Biological Term Annotations
Set type: biological term
Association: gene-biological term associations from literature-supported statements describing functions of genes
Measurement: association by literature curation

Genes (852):
SLC26A4 TRPM7 SLC14A1 NFE2 CR2 OPRM1 CXCL8 PRM1 CD2AP LYZ WNK3 FCN1 IL5 CTH TPH2 F13A1 COMP NR1H3 AGTR2 APOA2 MAPK3 CXCL13 ATP5PF TNFSF13B HPSE
CRYAB HJV SOAT1 CXCL16 PROCR SAMHD1 HAS1 UCP2 NR1I2 HSPB1 SCNN1A SLC12A2 AHCY TLX1 LCN2 SLC8A1 ENG HOXA10 U2AF1 HSD11B2 PDGFA TTR MTOR OXTR IL6ST
INS DISC1 SAA@ APLN PRKG1 MMP8 F7 APOC2 DIABLO UGDH ACKR5 CCR5 MLX HAS2 F13B IFNL3 SCGB3A2 ELN APOH NFE2L2 ALOX5 VIL1 ICAM1 PARP1 MIR20A
TCN2 RHAG ABCG2 BMP7 CTNNB1 SLC19A1 TMSB4X SNCA APOA1 PON1 COLEC11 GH1 GDF9 CEACAM1 HTR3B CYBA PLTP TK1 MAPT NCOR1 CXADR AKR1C1 CYP1A2 KIR2DL3 CCL27
COL18A1 IRAK1 TF CYP2E1 IL12A GUCY1A1 HSPA4 RAN GFAP S100B BCHE SRF OTUB1 FAS NUDT1 HSPD1 PNPLA3 CHRNB2 ABCB4 EIF4G1 TXNIP BGN ATP12A SOD1 PTGS1
GRIK2 ACAN NCOA3 SLC11A2 CAT GSN GRK6 MMP7 MIR195 PAEP DBP SLC39A4 ALAS1 SPHK1 NAT1 PEMT SERPINA6 STX1A CLU FGF21 SLC30A1 JAK2 LIF SOS1 PIM1
LEP TFRC NOS2 SPP1 CASP1 GNRHR FGF1 NPPB DIO3 AQP2 GOLM1 FGB MCOLN2 AGO4 IL10 CD63 CD14 FOLR1 SLC22A12 CYP2D6 CYLD INHBA IL33 GYS1 ALPL
SERPINA3 NT5E PLA2G4A RARRES2 RNASE3 KDR SLC5A8 F3 MST1 MUC16 FADS2 IPO7 KCNMA1 ESR1 ADD1 ABL1 FGF23 CHRNA7 LIAS IL23A FSHR RBPJ TMC6 NCR3 ITGA2B
EZR SERPINB7 GCH1 SFTPC TFR2 IL12B AMY1A CCL18 TIMP4 MSTN RAB5A TLR9 GCK IGFBP4 IL13RA2 PROS1 NUDT12 BGLAP GDAP1 ITPR2 ABCC1 MMP9 CYP2C19 KIF18A LBP
PREB IL23R NRGN NFKBIA AQP1 AKT2 AGT FUT2 AVPR2 CALR CDY1 AGO2 RAD52 VIP MMP2 GPBAR1 UMOD NFKB1 CFH CYP2B6 FHL1 IL1RN HMGB1 IDH1 CXCL2
MLXIP ATP6AP2 VIPR1 EGFR TNF ABCA1 STX2 NOS3 MLYCD CALCA CCL17 CASP6 MAP2K7 TUBA1B CYP2A6 CCL3 PRM2 SLC25A14 NOTCH1 TNFSF11 GPT ANGPTL7 APOB SHBG OGG1
CCL20 TGFB2 CDH5 CYP7A1 CYP26A1 IGHE TMC8 TRPM8 CAV1 LIPC SELE CXCL10 RAPH1 NAMPT FLVCR1 CXCR4 CETP CD40 ADM ERCC3 ERBB4 GGT1 EP300 TBXA2R APOBEC3G
SLC39A1 RUVBL1 HP BSG MAPK1 IL2 IGF1 PDZD2 PRL VCAM1 SAA1 HPCA PON2 ACOT11 GNRH1 BCL2 FCN2 SLC6A4 TNFRSF13B PTGS2 ETS2 TNFSF12 SERPINA12 NEDD8 SRD5A1
SCN2A PF4 INHA GNA11 PTEN DEFB1 HAS3 NTF3 TGFBR1 DDB1 CYP19A1 HPRT1 SFTPA2 PLAU CCL22 APOC3 NPR3 CCR2 CDKN1A MBL2 GSTA1 DAOA TACR1 TNNI3 CHI3L1
SST NPPA PCSK9 ABCB1 POMC ATP7A APOE XIAP SLC15A1 SOD2 IFNB1 UGT1A4 DCN CYP3A4 MAPK14 MECP2 FKBP5 SIGMAR1 IL17A PGA3 PPARD AIF1 FGF2 ADCY6 PON3
IL13 CCL11 BIRC5 LPA PI3 ADORA1 SFTPB ERBB2 SIRT1 ABCC8 STAT1 BCR SOD3 FPR2 ADRB2 KL ETF1 NF2 HLA-E HBA1 GOT1 SELL MDC1 CEACAM5 GDF15
UGT1A1 XRCC1 GSTP1 NPPC ACP1 IL1RAPL1 ATM HDLC3 CTLA4 GGT2P B2M SMARCAL1 ADA CAPN1 PTGER4 PROC TNFRSF8 RAB7A CACNA1C CYP11B2 ATP2A3 A2M CD276 TFPI ITGB3
C4B HRAS HLA-DRB1 F2R GPX4 CFTR GRK5 CSH1 GAL FGF20 FCRLA FSHB GSTT1 DAO CSF3 MYC HSD17B1 HHEX ENO2 NNMT TAC1 CSK LPIN1 GRK3 ECD
CTSB UGT1A9 PKM XCL1 FNDC5 FFAR1 GABARAP NPHS1 CSF1 CSF2RA VDR PLVAP MBP TBX21 IL21 TSPO CRKL EPO TGFB3 GAS6 EBAG9 AKT1 POLM PPARG DEFB103B
KRT12 FABP2 ALAD COMT NUCB2 RAP1A PCOLCE PIBF1 KLF10 SLC6A9 INSR WNK1 FGF3 YWHAZ S100A6 HSD17B2 DKK1 PGF TLR2 HDAC5 ADH1B CCND1 THBS1 IL1B CDKAL1
CD320 YAP1 TRPV1 APOA5 TNFSF10 RBP4 SMAD7 IFNG ORMDL3 XPA F5 PYY SLCO3A1 TNFRSF1B ANGPT2 ELANE PKD1 HLA-G HTR1A IGFBP1 ADIPOR2 MAPK8 TGFB1 SLC2A1 LEPQTL1
ACE OPRD1 BDNF MAML1 CHUK CYP11A1 CBS PROZ GRN CACNA1G VKORC1 MTTP FOXP3 PTGDS SCGB1A1 P2RY6 BMPR2 CHKA HMGCR IL7R FLT1 LGALS13 COL1A1 KLK3 CAMKK2
APP SP1 DPYD ACE2 MDK MTHFR ATP1A2 SELP TGFBI SERPINA1 FADS1 LRG1 S100A9 F2RL3 CXCL12 CDH1 NEWENTRY KCND3 PLCZ1 CLDN14 KLK6 GSTM1 HAMP GPR4 ABCC2
ANXA5 NF1 HSPA2 IL6 BAX MIR30A MTHFD1 IL27 SLCO1B3 LTF MUC5AC IL33R INSL3 NPHS2 TUBB SERPINE1 TPSAB1 ALDH2 FCN3 GNAQ GFPT1 MSH6 TERT IL18 PPP2CA
PLAC4 SLCO1B1 NBN UGT2B7 PLA2G7 RETN IGFBP3 APOC1 RAPGEF3 TNFRSF11B AHSG AXL CGA IKBKG CREB1 TIMP1 BTK GAS7 FARS2 ORM1 CERS2 HSD11B1 STXBP5 VHL IDO1
AFP SASS6 CCN2 PIK3CG PABPC1 FASLG EGF CGB3 ANGPT1 PGR LPL STIM1 TP53 NPY FGF9 HIF1A MYCBP CASR PRDX4 TYMS EDN1 E2F1 TAL1 EPAS1 ACTG1
IL1A LEPR LHCGR VASP TFF3 GPX1 SLC2A2 ADIPOR1 VEGFA REN INSIG1 DEFB4A MUC5B C4A AKT3 ADH4 HMOX1 MMP3 SCG2 GCG MGP TNFRSF11A SFTPD LGALS3 YWHAG
GSK3B ATXN2L CHRM2 IKBKB IL4 CD177 AMH DEFA5 F2 RGS9BP GRK2 PFN1 AGR2 SULT2A1 SERPINB3 MMP1 ATP5F1B CP CXCL1 IDH2 CRISP1 C3 CPB2 LYPLA1 GHRL
CCL2 PRNP APOC4 RAC1 PLD2 KCNK18 IGFBP2 DPP4 SELENOP PSMA3 BMP4 TSHB PARK7 FCER1A CD40LG GRM2 SLC30A10 STMN1 PPARA PLAT AVP TGFBR2 ATP1A3 S100A12 NOX4
G6PD TNFRSF1A CXCR3 CFLAR CCN3 ITGA4 REG4 CSTB SLC5A5 CXCL9 HYAL1 CHGA IL7 P2RX7 KISS1 ATP2A2 MIRLET7B VWF KRT19 LTBP1 THPO TLR4 MYO3A MTRR GUCA1A
CD163 SFTPA1 TNFSF4 IFNA1 APLP1 G3BP1 PTH ITPK1 KCNH2 HABP2 HSPA1A WFDC2 CST3 CCL5 APOD ZCCHC17 GYG1 FOXO3 SLC26A5 ADAM17 TNNT2 PER2 XRCC6 ADAMTS1 F8
NFAT5 MB PLG CD34 CYP3A5 PTX3 KRT18 LGALS7B OCLN FN1 FYN AGO1 HADHA KITLG JUN CD93 IRS1 SERPINF1 TMBIM6 ACACB TRPC3 CASP3 ALB ADIPOQ PLCG1
AOX1 NGF KPNB1 LIPG P2RY12 VEGFB NQO1 THBD ANGPTL4 GSTA2 SLC23A2 FCGR2B TEK HGF SOST ARG1 MASP2 OLR1 OXT IL1R2 BPIFA1 TLN2 CHDH CRP AGER
FGA CYP2C9 SLC23A1 DDB2 HDLCQ2 GDNF RAD51 PAPPA TG CD44 SCARB1 UCN INHBB RELA NADK AGO3 CYP1B1 PANX1 H3C15 PATJ MPO PLAUR SRD5A2 HMOX2 KIR2DS2
AR TNNC1

Set: concentration
